# Benzene

Organism: Homo sapiens
Source: miEAA, SM2miR mature

microRNAs (12):
- hsa-miR-142-5p
- hsa-miR-223-3p
- hsa-miR-205-5p
- hsa-miR-543
- hsa-miR-185-5p
- hsa-miR-34a-5p
- hsa-miR-320b
- hsa-miR-130a-3p
- hsa-miR-10b-5p
- hsa-miR-27b-3p
- hsa-let-7d-5p
- hsa-miR-133a-3p
